Organism: Homo sapiens
Source: Harmonizome dataset GO Molecular Function Annotations 2025
Set type: molecular function
Association: gene-molecular function associations from curated gene annotations
Measurement: association by literature curation

Genes (13):
HTR1A, HTR1F, HTR2C, HTR2A, HTR5A, HTR6, HTR1E, HTR1D, DRD4, HTR1B, HTR2B, HTR4, HTR7

Set: G protein-coupled serotonin receptor activity
Link: http://amigo.geneontology.org/amigo/term/GO:0004993
